PMC8284654-ppat.1009278.s003.xlsx-D1 only-Ensembl HS ID MAP3K14
Homo sapiens, Enrichr library Rummagene kinases

Study: PMC8284654
Set type: gene sets mined from supplementary tables of open-access papers
Resource: https://rummagene.com/

Genes (1223):
ABCA1 ABCA6 ABCB11 ABCC5 ABHD15 ABHD6 ABI1 ACADS ACOT11 ACOT7 ACP3 ACSL4 ACSM3 ACTN3 ADAM19 ADAM23 ADAMTS10 ADAMTS7 ADAMTSL5 ADAR ADCK5 ADCY9 ADGRG1 ADGRG5 ADGRG6
ADIPOR1 ADRB2 ADTRP AFAP1L2 AFF1 AGFG2 AGPAT4 AGTPBP1 AHSP AIM2 AK9 AKAP5 ALAS2 ALDH3A2 ALG1 ALG1L2 ALOX5 ALPK1 AMOTL2 AMT ANG ANGPTL6 ANK1 ANKRD2 ANKRD22
ANKRD24 ANKRD39 ANKRD6 ANKZF1 ANO8 AP1AR AP4S1 AP5B1 APBB1 APBB2 APOBEC3B APOBEC3D APOBEC3F APOBEC3G APOBEC3H APOL1 APOL2 APOL6 AQP3 ARAP2 ARHGAP25 ARHGAP31 ARHGAP33 ARHGEF12 ARHGEF39
ARHGEF40 ARL11 ARL4A ARNT ARSB ASAP3 ASCC2 ASPHD2 ASRGL1 ATF3 ATG3 ATG9B ATP11A ATP1B1 ATP2B4 ATP5F1E ATP5F1EP2 ATP6AP2 ATP6V0D2 ATP6V1B2 ATXN7 B3GAT3 BABAM1 BACE1 BACE2
BACH1 BAK1 BATF BATF2 BATF3 BAZ1A BAZ2A BBOF1 BBS9 BCCIP BCL2L1 BCL2L14 BCL3 BDKRB2 BICDL1 BID BIRC8 BLVRB BMF BMP1 BNIP3L BNIP5 BPGM BPI BTBD6
BTG1 BUD23 BYSL C1GALT1C1 C3 C5 CA1 CA11 CA2 CA5B CALCOCO2 CALML3 CALR CAPN12 CAPRIN2 CARMIL3 CASP1 CASP4 CASP5 CASS4 CASZ1 CBX8 CCDC107 CCDC136 CCER2
CCL22 CCL5 CCND1 CCNI CCR3 CCR5 CCR6 CCRL2 CD101 CD244 CD248 CD274 CD300A CD300LF CD33 CD36 CD52 CD69 CD8A CD96 CDC25B CDC42BPG CDC6 CDC7 CDK10
CDK3 CDKN1A CDR2 CELSR2 CENPO CENPT CENPV CEP131 CEP162 CEP78 CFLAR CGAS CHD1 CHD7 CHI3L1 CHMP4B CHMP4BP1 CHMP5 CHST11 CHST5 CHST6 CHSY1 CIRSR CISH CKAP4
CLCN5 CLEC10A CLEC12A CLEC2D CLEC4G CLEC7A CLIC5 CLMN CLNK CLSTN3 CLU CMA1 CMAS CMKLR1 CMPK2 CMTR1 CNDP1 CNP CNTROB COL11A1 COL5A3 COP1 CORO2A COX7B CPAP
CPEB4 CPNE4 CPT1A CPT1B CPVL CR1 CR1L CREBRF CREG1 CREM CRIP2 CRIP3 CRTAM CRYBG1 CSF1 CSF2RB CSF3R CSGALNACT1 CST7 CTNND1 CTSB CTSF CTSW CX3CR1 CXCL10
CXCL9 CXCR6 CXXC5 CYBB DALRD3 DAP DAPK2 DAPP1 DCAF12 DCLRE1A DCUN1D1 DCUN1D3 DDAH2 DDX60 DECR1 DENND1A DEPP1 DESI1 DGKQ DHRS9 DHX58 DHX8 DIPK2A DISP1 DMTN
DMXL2 DNAAF11 DNAI2 DNAJA1 DNAJB1 DNAJC1 DNAJC25 DNAJC25-GNG10 DNASE1L2 DNM1 DNPEP DPEP3 DPYD DPYSL2 DRAM1 DRC4 DTHD1 DTX3 DTX3L DUSP10 DUSP2 DYNC2I2 DYNLT1 DYSF E2F2
EFCC1 EFEMP2 EHD1 EIF1B EIF2AK2 EIF4E3 ELF4 ELL2 EMB ENKD1 ENO2 ENO3 ENPP4 ENTPD1 EOMES EPB41L3 EPB42 EPG5 EPOR EPSTI1 ERAP1 ERMAP ERO1A ESYT3 ETV6
EVL EXTL2 EZH2 FADS3 FAIM FAM111A FAM135A FAM13A FAM184A FAM184B FAM193B FAM204A FAM241A FAR2 FASLG FASTK FAXDC2 FBF1 FBXL5 FBXO7 FBXW9 FCER1A FCER2 FCMR FCRL3
FCRL5 FCRL6 FECH FEM1B FGD6 FGL2 FGR FHAD1 FHIP2A FHL3 FKBP8 FLT3 FMNL2 FMR1 FN3K FOS FOSB FOXO3 FPR2 FPR3 FRMD4A FRMPD3 FRS3 FSIP1 FXN
FYB1 GAB1 GABARAPL1 GABARAPL2 GABARAPL3 GADD45A GADD45B GAL3ST4 GALNT3 GAREM2 GAS6 GASK1B GBP1 GBP2 GBP3 GBP4 GBP7 GCH1 GCNT1 GDE1 GDF7 GFI1 GFOD1 GHDC GIMAP4
GLA GLRX GLRX5 GLS GMDS GMPR GNB4 GNG11 GNRH1 GNS GOLIM4 GOLM1 GPC1 GPR137 GPR160 GPR162 GPR183 GPR35 GPR65 GPR68 GPR84 GPT2 GPX1 GPX4 GSAP
GSPT1 GTF2F2 GZMA GZMB GZMH GZMK GZMM H2BC11 H2BC18 HADHB HAPLN3 HAS1 HBQ1 HCK HDAC10 HDAC11 HDAC4 HDHD5 HEATR9 HEG1 HELZ2 HEMGN HERC6 HEY2 HHIPL1
HIPK1 HIRA HIVEP3 HK2 HLX HMBS HMGN5 HPCAL4 HRH1 HRH2 HSH2D HYAL3 HYI ICAM1 ICAM4 ID2 IDO1 IFI27 IFI27L1 IFI27L2 IFI35 IFI44 IFI44L IFIT1 IFIT1B
IFIT2 IFIT3 IFNAR1 IFNG IFNGR2 IFNLR1 IFT140 IFT172 IFT43 IGF1R IGF2BP2 IGFBP4 IGSF6 IGSF8 IHO1 IL12RB2 IL13RA1 IL15RA IL18BP IL18RAP IL1B IL1RN IL2RA IL2RB IL6R
IL7R IQCC IRF1 IRF2 IRF7 IRF9 ISCA1 ISG15 ITGA10 ITGA2B ITGAM ITLN1 ITLN2 ITM2C JAK2 JAKMIP1 JOSD2 JUNB KANK2 KCNH7 KCNJ15 KCNJ2 KCNMA1 KCNQ1 KCTD14
KCTD7 KDM7A KEL KIAA0319 KIAA0513 KIAA1549 KIF13A KIF3C KIF7 KIR2DL1 KIR2DL2 KIR2DL3 KIR2DL4 KIR2DL5A KIR2DL5B KIR2DP1 KIR2DS1 KIR2DS2 KIR2DS3 KIR2DS4 KIR2DS5 KIR3DL1 KIR3DL2 KIR3DL3 KIR3DP1
KIR3DS1 KLF1 KLF11 KLF8 KLRB1 KLRC4-KLRK1 KLRD1 KLRG1 KLRK1 KMO KPNB1 LACTB LAIR1 LAIR2 LAP3 LARGE1 LAX1 LCK LCOR LCP2 LDLRAD3 LDLRAP1 LGALS3BP LGALS8 LIG1
LIMK2 LIN52 LIN7B LIPA LLGL2 LMNA LMTK2 LPAR2 LPAR5 LPCAT2 LPCAT4 LPGAT1 LPIN2 LPP LRP11 LRRC45 LRRK2 LRRN1 LTA4H LTBR LY86 LYN LZTS2 MACO1 MADD
MAFB MAFF MAMLD1 MAN1A2 MAP2K6 MAP3K11 MAP3K6 MAPK12 MAPKBP1 MAPRE3 MARCHF8 MARCKS MARK3 MATK MBD4 MBNL3 MCM10 MCM2 MCM4 MCOLN2 MDM2 MEFV MICALL1 MICALL2 MILR1
MIMS2 MINDY4 MITD1 MKRN1 MKRN4P MLKL MMAB MOB3C MOCOS MOV10 MPP1 MPPE1 MPST MR1 MRAS MRC1 MS4A6A MS4A6E MS4A7 MSR1 MTARC2 MTCP1 MTERF2 MTF1 MTHFD1L
MTHFD2 MVP MX1 MX2 MXI1 MYL4 MYL9 MYO1E MYO7B MYOF MYRF N4BP1 NAGK NAMPT NAPA NATD1 NBN NCALD NCAM1 NCOA4 NCR1 NCR3 NDUFAF2 NECTIN2 NEIL1
NFE2L3 NFILZ NFIX NFKBIA NFKBIE NGFR NISCH NKG7 NLRC3 NLRC4 NLRC5 NLRP3 NLRP6 NMI NMUR1 NOD2 NOSTRIN NPRL2 NR4A1 NR4A2 NRG1 NRGN NRP1 NSG2 NT5C3A
NTAN1 NTN4 NTNG2 NUAK2 NUB1 NUDCD1 NUDT10 NUDT11 NUDT12 NUDT13 NXPH3 OAF OAS1 OAS2 OAS3 OASL OAZ1 OPLAH OPRL1 OSBPL5 OSBPL7 OSGIN2 OSM OTULINL P2RY13
P2RY14 P2RY6 PACSIN1 PAFAH2 PAK1 PAPLN PAQR9 PARP11 PARP12 PARP14 PARP16 PARP9 PATL1 PBX1 PBX4 PCDH1 PCED1A PCGF5 PCP2 PDCD10 PDCD1LG2 PDE3B PDE4A PDE4B PDGFD
PDGFRB PDK1 PDK2 PDSS1 PDZRN3 PER1 PEX11A PGAP3 PGGHG PHACTR2 PHACTR4 PHC1 PHF11 PHF19 PHF7 PHYHD1 PI4K2B PIBF1 PIF1 PIK3AP1 PIK3CB PIK3IP1 PIM2 PIM3 PKD1
PKHD1L1 PKIG PLA1A PLA2G15 PLA2G2D PLA2G4C PLAC8 PLCB1 PLCL2 PLEK PLEKHA1 PLEKHA5 PLEKHO1 PLTP PLVAP PLXNA2 PLXNA3 PLXNC1 PLXND1 PM20D2 PML PNMT POC1B PODXL PORCN
PPA1 PPBP PPFIBP2 PPM1A PPM1L PPP2R2B PPTC7 PRDM1 PRDM8 PRDX6 PRF1 PRKCD PRKCH PROM2 PRPSAP1 PRR5L PRRT2 PRSS41 PRSS53 PRUNE2 PSMA4 PSMB10 PSMB3 PSMB9 PSMD4
PSME1 PSME2 PSMF1 PSTPIP2 PTGDR PTGIR PTK2B PTK7 PTPN1 PTPN13 PTPN22 PTPRJ PXYLP1 PYCARD PYGL PYROXD2 PYURF PZP R3HCC1 R3HDM4 RAB20 RAB39A RAB3A RAB6B RAB7B
RAB8B RANBP10 RAP1A RAP2A RASGEF1A RASSF1 RBCK1 RBM38 RBM43 RBPMS2 RBX1 RCCD1 REC8 RELB RERE RFK RGS3 RGS9 RHBDD1 RHBDF2 RHOBTB1 RHOQ RICTOR RIGI RILPL2
RIOK3 RIPK1 RIPK2 RMI2 RMND5A RNASE4 RNF10 RNF115 RNF125 RNF13 RNF144B RNF152 RNF19B RNF213 RNF215 RO60 ROGDI ROPN1L ROR2 RORC RPS6KA5 RRAGD RSAD1 RSAD2 RTP4
RUNDC3A RWDD3 RXRG S100A16 S1PR5 SAMD3 SAMD4A SAMD9L SAMHD1 SANBR SAP25 SASH1 SAT2 SBNO2 SCARB1 SCARF1 SCIMP SCIN SCML4 SCN4A SCRN2 SCUBE1 SCYL2 SDC3 SDE2
SDK2 SDR39U1 SEC24D SELENBP1 SELENOK SEMA3G SEMA4A SEMA4C SEMA4F SEPTIN11 SEPTIN3 SERPINB1 SERPINB2 SERPINB6 SERPING1 SESN1 SESN3 SFR1 SGSM3 SH2B3 SH2D1A SH2D1B SH2D2A SH2D4A SHISAL2A
SHLD1 SHOC2 SHROOM3 SHROOM4 SHTN1 SIAH2 SIGLEC6 SIRT3 SKAP1 SLA2 SLAMF6 SLAMF7 SLAMF8 SLAMF9 SLC12A7 SLC15A3 SLC16A1 SLC16A2 SLC1A4 SLC25A20 SLC25A39 SLC26A6 SLC2A1 SLC2A8 SLC39A8
SLC40A1 SLC43A2 SLC43A3 SLC45A4 SLC46A1 SLC4A1 SLC4A11 SLC60A1 SLC66A3 SLC68A1 SLC6A8 SLC6A9 SLC7A5 SLC7A7 SLC8A1 SLC9A7 SLFN14 SLK SMAD7 SMAP1 SMCHD1 SMIM29 SMPDL3A SMYD2 SNCA
SNPH SNRNP70 SNX10 SNX20 SNX21 SOCS1 SOCS3 SORT1 SOX6 SP100 SP110 SP140 SP140L SPRY2 SPSB3 SPTA1 SPTB SPTBN2 SQLE SQOR SRD5A3 SRXN1 SSBP4 ST3GAL4 ST7
STAB1 STAMBPL1 STARD4 STAT1 STAT2 STAT3 STAT4 STAT5A STIM2 STK3 STK36 STK38L STK39 STMN3 STMP1 STN1 STRADB STX11 STX3 STXBP6 STYXL1 SUCNR1 SULF2 SUSD6 SV2A
SYN2 SYNPO SYTL1 SYTL2 TAGAP TAL1 TALDO1 TANK TAP1 TAPBP TASL TBC1D2B TBK1 TBL1X TBL1Y TBX21 TCF7L1 TCF7L2 TCTN2 TDRD7 TECTA TENT5C TESC TESK2 TEX14
TFDP2 TFEC TG TGFBR3 TGIF2 TGM2 TGOLN2 THBS4 THY1 THYN1 TICAM1 TIE1 TIFA TIGIT TKTL1 TLE1 TLE2 TLR2 TLR4 TLR5 TMCC2 TMED7 TMED7-TICAM2 TMEM106A TMEM140
TMEM143 TMEM164 TMEM213 TMEM255A TMEM255B TMEM273 TMEM51 TMEM60 TMEM67 TMLHE TMOD1 TMTC2 TMX1 TNF TNFAIP2 TNFAIP3 TNFAIP6 TNFRSF1A TNFRSF21 TNFSF13B TNNT1 TOM1 TOP1 TOP1MT TOR1A
TOR1AIP1 TOR1AIP2 TOR1B TP53I13 TPD52 TPPP TPT1 TPT1P8 TRAF1 TRAF3 TRAFD1 TRAK2 TRANK1 TREML1 TREML2 TREX1 TRIB3 TRIM10 TRIM14 TRIM17 TRIM21 TRIM26 TRIM3 TRIM38 TRIM45
TRIM46 TRIM56 TRIM58 TRIM59 TRPM2 TRPM8 TRPT1 TSEN54 TSGA10 TSPAN17 TSPAN2 TSPAN5 TSPO2 TSPOAP1 TSPYL2 TTC1 TTC23 TUBB2B TUT7 UBASH3A UBB UBE2D1 UBE2L6 UBE2O UBXN6
UGCG ULBP1 ULBP2 ULBP3 UNC93B1 UROS USP15 USP25 USP42 UTRN VANGL1 VASH1 VCPIP1 VDR VEGFA VIPR1 VRK2 VWA3B WARS1 WDR54 WDR62 WFIKKN1 WHRN WIPI1 XAF1
XCR1 XIAP XK XRN1 ZAP70 ZBTB44 ZC3HAV1 ZCCHC2 ZDHHC18 ZER1 ZFR2 ZMAT2 ZNF267 ZNF366 ZNF395 ZNF511 ZNF703 ZNFX1 ZSCAN12 ZSCAN5A ZSCAN5B ZSCAN5C ZSCAN5DP
